Transcription factor: HBZ (hemoglobin subunit zeta)
Species: Homo sapiens
Database: TransmiR v3, ChIP-seq

Level 1: binding at a predicted promoter (4):
hsa-mir-3675 hsa-mir-5684 hsa-mir-661 hsa-mir-6853

Level 2: binding at a promoter supported by high-throughput data (1):
hsa-mir-4485
